anaphylaxis
Homo sapiens, DisGeNET, all sources

UMLS: C0002792
Class: Disease or Syndrome

Score 0.3 or more (4):
- KNG1 (kininogen 1)
- ASPG (asparaginase)
- LTB4R (leukotriene B4 receptor)
- NLRP3 (NLR family pyrin domain containing 3)

Score 0.1 to 0.3 (5):
- ADRB1 (adrenoceptor beta 1)
- BTK (Bruton tyrosine kinase)
- PTGS1 (prostaglandin-endoperoxide synthase 1)
- PTGS2 (prostaglandin-endoperoxide synthase 2)
- VCAM1 (vascular cell adhesion molecule 1)

Score below 0.1, mostly text-mined (171):
ACE, TPSD1, F9, CD63, FCGR2B, HP, VWF, FCGR2A, FCGR3A, IL10, CCL2, STK11, MRGPRX2, MILR1, ADRB2, CD33, COX8A, FCER1A, FCGR1A, FCGR3B, IGHE, IL4, IL5, IL6, IL9,
SLC16A1, STAT3, TNF, OGA, SIRT1, MCAT, MCPH1, IL33, ABL1, ABO, ACADM, ADAM10, JAG1, AGT, AGXT, AHR, ANGPT1, APOA1, FASLG, ARSA, AVP, BAAT, BRAF, TSPO, CD80,
CD86, CD36, CDH15, CHRM3, CPA3, CPN1, CRH, CRHR1, CSF3, CTAA1, CTSD, DNASE1, RCAN1, ELAVL2, EPO, ESR1, ESR2, F8, F10, MS4A2, FCGR1BP, FLG, GAPDH, GATA1, GATA2,
GCG, GPT, HDC, HLA-DQB1, NR4A1, HSPA4, HTR3A, ICAM1, IFNG, IGH, IL1A, IL1B, IL2RA, IL4R, IL13, IL17A, IL18, ISG20, KIT, LNPEP, LTC4S, LYZ, MITF, MPO, MRC1,
MTTP, NFKB1, NHS, NOS3, NOTCH1, PAEP, PAFAH1B2, PECAM1, PFAS, SERPINB6, PITX2, PLSCR1, PROC, PTAFR, PTPN1, PTPN6, PVALB, RGS13, RHD, RPE65, SAA1, SAA2, SCN5A, CCL3, CCL7,
SPG7, STAT6, STXBP2, TM7SF2, TRPC1, VEGFA, TRPV1, ABHD16A, NR0B2, BHLHE40, SOCS1, TNFSF10, HDAC3, SOCS3, HACD1, PCLAF, NR1H4, IL18BP, CAP1, SORBS1, MASP2, BRD4, PART1, CHIC2, SGSM3,
IGHV3OR16-7, IGHV3-69-1, CPA4, NT5C3A, BFAR, TNFRSF12A, ARHGEF40, WDR11, CYSLTR2, AICDA, AHRR, CABS1, TSLP, SESTD1, C20orf181, LINC01672, LOC102723407, LOC102723971, LOC102724971, LINC02210-CRHR1, PERCC1
